Gene list: mitotic chromosome condensation (GO:0007076)
Species: Drosophila melanogaster
Database: FlyEnrichr library GO Biological Process GeneRIF
Set type: genes linked to the term through PubMed papers that mention both

Genes (15):
192347, BubR1, Cap-D2, Cap-D3, Cap-H2, CycA, gwl, Hmr, Lhr, MCPH1, Orc6, polo, Rbf, Rrp6, slmb
